GO term: UDP-sugar diphosphatase activity
Species: Mus musculus
Database: Gene Ontology annotations
Description: Catalysis of the reaction: UDP-sugar + H2O = UMP + sugar 1-phosphate.
Identifier: GO:0008768
Parent terms: is a pyrophosphatase activity
Aspect: molecular function
Evidence codes: IBA biological aspect of ancestor; IDA direct assay; IEA electronic annotation; ISO sequence orthology; ISS sequence or structural similarity

Genes annotated directly (2):
- Nudt14 (nudix hydrolase 14): enables, IDA PMID:19896456; ISS (has input UDP-alpha-D-glucose(2-)); IBA; IEA; 1 more
- Nudt22 (nudix hydrolase 22): enables, ISS; ISS (has input UDP-alpha-D-glucose(2-); has input UDP-alpha-D-galactose(2-)); IEA; ISO
